titanium
Homo sapiens, Harmonizome dataset GeneRIF Biological Term Annotations

Set type: biological term
Association: gene-biological term associations from literature-supported statements describing functions of genes
Measurement: association by literature curation

Genes (12):
- BMP2 (bone morphogenetic protein 2)
- C3 (complement C3)
- IL6 (interleukin 6)
- MMP2 (matrix metallopeptidase 2)
- MMP9 (matrix metallopeptidase 9)
- PTGS2 (prostaglandin-endoperoxide synthase 2)
- TAC1 (tachykinin precursor 1)
- TF (transferrin)
- TIMP1 (TIMP metallopeptidase inhibitor 1)
- TIMP2 (TIMP metallopeptidase inhibitor 2)
- TNF (tumor necrosis factor)
- TNFSF11 (TNF superfamily member 11)
